Relations of Homo sapiens CORO1A in MSigDB transcription factor motif sets, through Pathway Commons

CORO1A has its expression controlled by ELF2; ETS1; FOXO4; MAZ; NKX2-1; PAX4; SOX9; SP1; SREBF1; TCF3; ZEB1.